Gene class: Elevated expression in dendritic cells (blood lineage) (part 1 of 2)
Species: Homo sapiens
Database: Human Protein Atlas

Genes (819):
- KIAA0930: (group enriched, 12.1 nTPM)
- HLA-DQB1: (group enriched, 392.1 nTPM)
- DNAJB5: (group enriched, 5.5 nTPM)
- BID: (group enriched, 346.3 nTPM)
- PAPLN: (group enriched, 5.5 nTPM)
- TMEM98: (lineage enriched, 4.0 nTPM)
- SIRPB2 (signal regulatory protein beta 2): (group enriched, 21.1 nTPM)
- CES1: (group enriched, 114.5 nTPM)
- CD38: (group enriched, 5.8 nTPM)
- MPP1: (group enriched, 57.8 nTPM)
- MGST1: (group enriched, 124.0 nTPM)
- MAGED4: (group enriched, 3.0 nTPM)
- SIT1 (signaling threshold regulating transmembrane adaptor 1): (group enriched, 202.0 nTPM)
- MYBPH: (lineage enriched, 2.5 nTPM)
- CDC6: (group enriched, 3.6 nTPM)
- GSTM5 (glutathione S-transferase mu 5): (lineage enriched, 3.9 nTPM)
- CSTA: (group enriched, 383.7 nTPM)
- TST: (group enriched, 25.0 nTPM)
- APP: (lineage enriched, 36.4 nTPM)
- CTSB: (group enriched, 410.8 nTPM)
- PPCDC: (group enriched, 71.6 nTPM)
- MAN2B1: (group enriched, 187.7 nTPM)
- COBL: (lineage enriched, 1.3 nTPM)
- DYNLT2B: (group enriched, 16.2 nTPM)
- LACC1: (group enriched, 2.7 nTPM)
- IGKJ1: (group enriched, 14819.2 nTPM)
- PROC: (lineage enriched, 59.8 nTPM)
- AMIGO3: (lineage enriched, 11.0 nTPM)
- FSD1: (group enriched, 1.4 nTPM)
- NID1: (group enriched, 4.4 nTPM)
- USP32: (group enriched, 59.4 nTPM)
- BCKDK (branched chain keto acid dehydrogenase kinase): (group enriched, 96.0 nTPM)
- BGLAP (bone gamma-carboxyglutamate protein): (group enriched, 1.6 nTPM)
- ZNF385A (zinc finger protein 385A): (group enriched, 32.0 nTPM)
- XAGE1B: (lineage enriched, 1.6 nTPM)
- KLRF2: (group enriched, 3.2 nTPM)
- OXGR1 (oxoglutarate receptor 1): (lineage enriched, 1.3 nTPM)
- CIB2: (lineage enriched, 18.7 nTPM)
- PTGES3L: (lineage enriched, 4.1 nTPM)
- AZIN2: (group enriched, 18.9 nTPM)
- CARD6: (group enriched, 7.7 nTPM)
- MS4A6A: (group enriched, 813.7 nTPM)
- MYL6B: (group enriched, 30.4 nTPM)
- SHTN1: (group enriched, 19.3 nTPM)
- GAS2L3: (group enriched, 1.5 nTPM)
- RSPH1: (lineage enriched, 3.0 nTPM)
- SLAMF9: (lineage enriched, 2.1 nTPM)
- STX11: (group enriched, 60.8 nTPM)
- RTN1: (group enriched, 3.9 nTPM)
- AP1S3: (group enriched, 3.8 nTPM)
- SLA2: (group enriched, 48.4 nTPM)
- DGKG: (group enriched, 1.5 nTPM)
- SEMA5A: (lineage enriched, 2.9 nTPM)
- TNFSF13B: (group enriched, 207.0 nTPM)
- AK4: (group enriched, 2.7 nTPM)
- KCNA5: (lineage enriched, 12.2 nTPM)
- CLEC6A: (group enriched, 2.2 nTPM)
- MYO7B: (group enriched, 2.6 nTPM)
- TACC1: (group enriched, 33.3 nTPM)
- KCNK6: (group enriched, 11.3 nTPM)
- TLR5: (group enriched, 23.4 nTPM)
- ANKRD65: (lineage enriched, 7.9 nTPM)
- SLC2A9: (group enriched, 30.5 nTPM)
- MRTFA: (group enriched, 93.0 nTPM)
- NCOA4: (group enriched, 252.1 nTPM)
- KDM4B: (group enriched, 1.7 nTPM)
- PTGIR: (group enriched, 20.9 nTPM)
- KCTD19: (group enriched, 2.7 nTPM)
- LGMN: (lineage enriched, 209.4 nTPM)
- SCML2: (lineage enriched, 3.8 nTPM)
- CCDC50: (lineage enriched, 631.6 nTPM)
- P2RY14: (group enriched, 98.2 nTPM)
- FXYD2 (FXYD domain containing ion transport regulator 2): (group enriched, 3.8 nTPM)
- PLA2G2D: (group enriched, 2.0 nTPM)
- UHRF1: (group enriched, 4.8 nTPM)
- ERN1 (endoplasmic reticulum to nucleus signaling 1): (group enriched, 7.7 nTPM)
- SIGLEC6: (group enriched, 11.0 nTPM)
- CYP2S1: (group enriched, 84.5 nTPM)
- TSPAN13: (group enriched, 232.1 nTPM)
- ADAM15: (group enriched, 64.1 nTPM)
- GGTA1: (group enriched, 27.5 nTPM)
- TRIM36: (group enriched, 5.8 nTPM)
- SIGLEC15: (group enriched, 1.0 nTPM)
- MYL11: (lineage enriched, 19.7 nTPM)
- PLBD1: (group enriched, 357.5 nTPM)
- NOPCHAP1: (lineage enriched, 463.3 nTPM)
- GPR39: (lineage enriched, 1.3 nTPM)
- ANXA9: (group enriched, 1.6 nTPM)
- P2RX1: (group enriched, 15.2 nTPM)
- NRP1: (lineage enriched, 39.4 nTPM)
- P2RY12: (group enriched, 3.2 nTPM)
- CD163 (CD163 molecule): (group enriched, 65.3 nTPM)
- GAA: (group enriched, 39.8 nTPM)
- TCL1A: (group enriched, 1102.9 nTPM)
- NUDT17: (group enriched, 26.6 nTPM)
- PARM1: (group enriched, 4.0 nTPM)
- COL26A1: (lineage enriched, 9.2 nTPM)
- VPS37C: (group enriched, 1.0 nTPM)
- SLC4A3: (lineage enriched, 5.8 nTPM)
- PHLDA2: (group enriched, 1.9 nTPM)
- COL24A1: (lineage enriched, 2.7 nTPM)
- HLA-DRB5: (group enriched, 62.3 nTPM)
- PMP22: (group enriched, 23.9 nTPM)
- EGLN3: (lineage enriched, 25.5 nTPM)
- HOXA9: (group enriched, 5.6 nTPM)
- OPRL1: (group enriched, 4.7 nTPM)
- GPER1 (G protein-coupled estrogen receptor 1): (group enriched, 5.8 nTPM)
- SLC27A3: (group enriched, 7.4 nTPM)
- UBXN11: (group enriched, 48.8 nTPM)
- PPY: (lineage enriched, 1.2 nTPM)
- CD1D: (group enriched, 139.4 nTPM)
- DEPTOR: (lineage enriched, 20.3 nTPM)
- ZP1: (lineage enriched, 3.1 nTPM)
- SH3TC1: (group enriched, 28.8 nTPM)
- PLAAT3: (group enriched, 188.1 nTPM)
- SULF2: (group enriched, 25.6 nTPM)
- FCGR1A: (group enriched, 37.3 nTPM)
- RAB32: (group enriched, 42.5 nTPM)
- S100A3: (group enriched, 7.5 nTPM)
- PTGDS: (lineage enriched, 1389.8 nTPM)
- CLIC3: (lineage enriched, 2643.0 nTPM)
- LRP1: (group enriched, 1.6 nTPM)
- PLEKHD1: (lineage enriched, 3.7 nTPM)
- UPK3A: (group enriched, 86.7 nTPM)
- NAV1: (group enriched, 2.1 nTPM)
- OLFM1: (group enriched, 2.6 nTPM)
- MT1E: (group enriched, 5.9 nTPM)
- BTLA: (group enriched, 24.9 nTPM)
- NUDT16: (group enriched, 32.5 nTPM)
- RETN (resistin): (group enriched, 118.9 nTPM)
- CLPB: (group enriched, 25.2 nTPM)
- IGFLR1: (lineage enriched, 901.7 nTPM)
- PHEX: (lineage enriched, 5.8 nTPM)
- THBD: (group enriched, 10.9 nTPM)
- SPOCK3: (group enriched, 1.8 nTPM)
- CCDC188: (lineage enriched, 1.5 nTPM)
- CLEC9A (C-type lectin domain containing 9A): (group enriched, 22.0 nTPM)
- SLC47A1: (group enriched, 6.6 nTPM)
- KMO: (group enriched, 24.4 nTPM)
- SULT1A2: (group enriched, 4.1 nTPM)
- VCAN: (group enriched, 89.0 nTPM)
- KCNK10: (lineage enriched, 10.0 nTPM)
- HAVCR2: (group enriched, 118.8 nTPM)
- HDAC9: (group enriched, 73.7 nTPM)
- S100A10: (group enriched, 2009.9 nTPM)
- TSC22D1: (group enriched, 17.9 nTPM)
- STAB1 (stabilin 1): (group enriched, 2.5 nTPM)
- MFSD1: (group enriched, 254.7 nTPM)
- STAC3: (group enriched, 3.6 nTPM)
- KCTD15: (group enriched, 2.5 nTPM)
- SGCA: (group enriched, 1.5 nTPM)
- CLEC4C: (lineage enriched, 469.2 nTPM)
- CREG1: (group enriched, 89.9 nTPM)
- GASK1B: (group enriched, 15.1 nTPM)
- MCTP1: (group enriched, 22.3 nTPM)
- SEL1L3: (group enriched, 38.3 nTPM)
- MYL4: (lineage enriched, 1.8 nTPM)
- CPVL: (group enriched, 1321.5 nTPM)
- ST14: (lineage enriched, 25.1 nTPM)
- IGFBP3: (lineage enriched, 48.9 nTPM)
- SERPING1: (group enriched, 60.7 nTPM)
- BLVRB: (group enriched, 343.8 nTPM)
- RNH1 (ribonuclease/angiogenin inhibitor 1): (group enriched, 262.4 nTPM)
- MEST: (group enriched, 9.2 nTPM)
- SLC6A12: (group enriched, 2.1 nTPM)
- ATP6V1B2: (group enriched, 336.8 nTPM)
- CRYBG3: (group enriched, 3.6 nTPM)
- OR1R1: (lineage enriched, 1.9 nTPM)
- PRAM1: (group enriched, 58.7 nTPM)
- MYB: (group enriched, 1.5 nTPM)
- ABTB2: (group enriched, 1.6 nTPM)
- MPEG1: (group enriched, 204.5 nTPM)
- TREML2: (group enriched, 9.3 nTPM)
- PTGES3L-AARSD1 (PTGES3L-AARSD1 readthrough): (lineage enriched, 1.5 nTPM)
- AXL: (group enriched, 25.8 nTPM)
- PLS3: (group enriched, 12.2 nTPM)
- SRC: (group enriched, 1.0 nTPM)
- DIPK1B: (group enriched, 1.0 nTPM)
- FHL1 (four and a half LIM domains 1): (group enriched, 19.5 nTPM)
- TXNDC5: (group enriched, 26.8 nTPM)
- MMP11: (lineage enriched, 4.5 nTPM)
- ARPIN: (group enriched, 4.5 nTPM)
- CTSV: (lineage enriched, 15.2 nTPM)
- PDXP: (lineage enriched, 11.6 nTPM)
- GFRA2: (group enriched, 2.5 nTPM)
- INAFM2: (group enriched, 1.1 nTPM)
- ANKRD53: (lineage enriched, 7.1 nTPM)
- HS3ST3B1: (group enriched, 35.1 nTPM)
- PPP1R14B: (lineage enriched, 383.3 nTPM)
- IQSEC2: (group enriched, 10.6 nTPM)
- TMIGD2: (group enriched, 108.6 nTPM)
- RPS6KA4: (group enriched, 10.5 nTPM)
- IGHJ1: (group enriched, 99.3 nTPM)
- KCNK1: (lineage enriched, 6.9 nTPM)
- CD4: (group enriched, 264.3 nTPM)
- PLVAP (plasmalemma vesicle associated protein): (lineage enriched, 35.2 nTPM)
- PLA2G7: (group enriched, 14.1 nTPM)
- PPM1F: (group enriched, 9.0 nTPM)
- ASGR2: (group enriched, 64.9 nTPM)
- CD101: (group enriched, 33.8 nTPM)
- EPHA2: (lineage enriched, 9.4 nTPM)
- RASSF4: (group enriched, 84.3 nTPM)
- ACSS2: (group enriched, 22.6 nTPM)
- PPARA: (group enriched, 2.9 nTPM)
- TNFRSF17: (group enriched, 103.5 nTPM)
- SYNGR1: (group enriched, 44.8 nTPM)
- AFMID: (group enriched, 7.8 nTPM)
- PPT1: (group enriched, 1091.1 nTPM)
- VENTX: (group enriched, 1.8 nTPM)
- PLXNB2 (plexin B2): (group enriched, 8.3 nTPM)
- TGFBI (transforming growth factor beta induced): (group enriched, 325.2 nTPM)
- AEBP1: (lineage enriched, 7.6 nTPM)
- PLXNA4 (plexin A4): (lineage enriched, 2.6 nTPM)
- CD1E: (lineage enriched, 62.6 nTPM)
- MYPN: (group enriched, 4.4 nTPM)
- GNG7: (group enriched, 48.1 nTPM)
- GUCY1A1: (group enriched, 11.5 nTPM)
- GRAMD1B: (lineage enriched, 6.8 nTPM)
- LIME1: (group enriched, 750.7 nTPM)
- ADAP2 (ArfGAP with dual PH domains 2): (group enriched, 12.6 nTPM)
- NAPSA: (group enriched, 4.9 nTPM)
- SERHL2: (group enriched, 4.3 nTPM)
- RAB15: (lineage enriched, 1.7 nTPM)
- CRLF2: (lineage enriched, 1.2 nTPM)
- ALG1L2: (lineage enriched, 1.0 nTPM)
- SYCP2L: (group enriched, 4.2 nTPM)
- GAS6: (lineage enriched, 70.8 nTPM)
- ZNF556: (lineage enriched, 15.0 nTPM)
- CCDC102B: (lineage enriched, 9.1 nTPM)
- SUSD1: (group enriched, 44.3 nTPM)
- SMIM5: (lineage enriched, 207.9 nTPM)
- ATP6V1A (ATPase H+ transporting V1 subunit A): (group enriched, 36.2 nTPM)
- GPRC5C: (group enriched, 7.9 nTPM)
- GATM: (group enriched, 6.8 nTPM)
- ARSB: (group enriched, 7.8 nTPM)
- RBM47: (group enriched, 34.4 nTPM)
- BATF3: (group enriched, 55.3 nTPM)
- ASIP: (lineage enriched, 125.9 nTPM)
- GPR33: (lineage enhanced, 2.6 nTPM)
- OAF: (group enriched, 2.4 nTPM)
- CAMKK2: (group enriched, 15.9 nTPM)
- TMEM53: (lineage enriched, 99.6 nTPM)
- CUEDC1: (lineage enriched, 21.8 nTPM)
- LAMP5: (lineage enriched, 141.6 nTPM)
- COBLL1: (group enriched, 8.2 nTPM)
- SGMS2: (group enriched, 4.2 nTPM)
- KLHL13: (group enriched, 4.1 nTPM)
- CLEC12A: (group enriched, 72.7 nTPM)
- MGP: (lineage enriched, 1.6 nTPM)
- SPRED2: (group enriched, 4.3 nTPM)
- WASF1: (group enriched, 8.4 nTPM)
- ACVRL1: (group enriched, 2.1 nTPM)
- FPR3: (group enriched, 2.4 nTPM)
- MRC1 (mannose receptor C-type 1): (lineage enriched, 4.8 nTPM)
- ENSG00000273047: (group enriched, 6.2 nTPM)
- AK5: (group enriched, 13.6 nTPM)
- PPP1R14A: (group enriched, 247.5 nTPM)
- SCT: (lineage enriched, 126.8 nTPM)
- PLA2G4A (phospholipase A2 group IVA): (group enriched, 7.7 nTPM)
- CD1C: (group enriched, 325.4 nTPM)
- ATP6V0B: (group enriched, 771.1 nTPM)
- CLEC4G: (group enriched, 15.2 nTPM)
- PLEKHO2 (pleckstrin homology domain containing O2): (group enriched, 27.1 nTPM)
- CAVIN3: (group enriched, 42.9 nTPM)
- MAG: (lineage enriched, 2.9 nTPM)
- BCAT1: (group enriched, 5.8 nTPM)
- CD207 (CD207 molecule): (lineage enriched, 1.1 nTPM)
- TSPAN4: (group enriched, 101.4 nTPM)
- SNX27: (group enriched, 16.2 nTPM)
- KIRREL3: (lineage enriched, 8.3 nTPM)
- CFAP251: (lineage enriched, 1.6 nTPM)
- RUBCNL: (group enriched, 106.4 nTPM)
- FGL2: (group enriched, 159.9 nTPM)
- NOD2: (group enriched, 20.4 nTPM)
- TNFSF13: (group enriched, 249.2 nTPM)
- ENG: (group enriched, 10.3 nTPM)
- ZNF385C: (lineage enriched, 1.3 nTPM)
- KHDRBS2: (group enriched, 1.9 nTPM)
- KDM1B: (group enriched, 3.7 nTPM)
- HCK (HCK proto-oncogene, Src family tyrosine kinase): (group enriched, 335.8 nTPM)
- DBN1: (group enriched, 5.3 nTPM)
- VEGFB: (lineage enriched, 30.5 nTPM)
- FNIP2: (group enriched, 2.1 nTPM)
- OCRL: (group enriched, 1.2 nTPM)
- PVR: (group enriched, 3.6 nTPM)
- DERL3: (lineage enriched, 187.8 nTPM)
- AP1S2: (group enriched, 220.8 nTPM)
- DUSP3: (group enriched, 33.5 nTPM)
- PBX3: (lineage enriched, 14.0 nTPM)
- NAIP: (group enriched, 5.2 nTPM)
- P2RY6: (lineage enriched, 87.6 nTPM)
- BCL11A: (group enriched, 902.0 nTPM)
- SCN9A: (lineage enriched, 23.6 nTPM)
- PACS2: (group enriched, 2.2 nTPM)
- GM2A (ganglioside GM2 activator): (group enriched, 39.4 nTPM)
- LIMCH1: (lineage enriched, 1.3 nTPM)
- STMN1: (group enriched, 425.4 nTPM)
- IL1RN: (group enriched, 66.9 nTPM)
- ENTPD1: (group enriched, 31.9 nTPM)
- TLR9: (lineage enriched, 167.1 nTPM)
- CYP2E1: (group enriched, 6.3 nTPM)
- ALDH3B1: (group enriched, 63.6 nTPM)
- WNT10A: (lineage enriched, 6.2 nTPM)
- SULT1A3: (group enriched, 35.2 nTPM)
- EMP1: (lineage enriched, 3.5 nTPM)
- PTPRM: (group enriched, 1.8 nTPM)
- DPCD: (group enriched, 29.7 nTPM)
- MARVELD1: (group enriched, 3.1 nTPM)
- LHFPL2: (group enriched, 6.3 nTPM)
- IFNLR1: (group enriched, 11.4 nTPM)
- JAZF1: (group enriched, 14.2 nTPM)
- JAML: (group enriched, 1018.9 nTPM)
- GHRL: (group enriched, 41.9 nTPM)
- PPM1J: (lineage enriched, 74.5 nTPM)
- TMEM144: (group enriched, 2.2 nTPM)
- FBXL5: (group enriched, 108.3 nTPM)
- HLA-DMB: (group enriched, 85.5 nTPM)
- C19orf38: (group enriched, 162.4 nTPM)
- TIFAB: (lineage enriched, 13.9 nTPM)
- FBXO16: (lineage enriched, 8.8 nTPM)
- NDST1: (group enriched, 4.2 nTPM)
- TCF4: (group enriched, 560.8 nTPM)
- HLA-DPA1: (group enriched, 1726.4 nTPM)
- PSRC1: (group enriched, 5.4 nTPM)
- LRRC14B: (lineage enriched, 1.6 nTPM)
- MTMR11 (myotubularin related protein 11): (group enriched, 1.7 nTPM)
- SLC37A2: (group enriched, 5.5 nTPM)
- NLRC4: (group enriched, 32.5 nTPM)
- SRPX: (lineage enriched, 7.8 nTPM)
- TLCD1: (lineage enriched, 21.9 nTPM)
- ALCAM: (lineage enriched, 29.6 nTPM)
- CYBRD1: (group enriched, 16.8 nTPM)
- IRF8: (lineage enriched, 2405.3 nTPM)
- TYMP (thymidine phosphorylase): (group enriched, 39.6 nTPM)
- GPD2: (group enriched, 2.7 nTPM)
- NRGN: (group enriched, 1.8 nTPM)
- TMEM8B (transmembrane protein 8B): (lineage enriched, 51.3 nTPM)
- PDK4: (group enriched, 16.7 nTPM)
- SNAP91: (lineage enriched, 2.8 nTPM)
- CD36 (CD36 molecule (CD36 blood group)): (group enriched, 507.9 nTPM)
- ENSG00000261793: (lineage enriched, 3.1 nTPM)
- SH3BP4: (group enriched, 3.1 nTPM)
- KYNU: (group enriched, 111.3 nTPM)
- GNA15: (group enriched, 67.2 nTPM)
- DENND1A: (group enriched, 11.4 nTPM)
- SNAI1: (lineage enriched, 1.2 nTPM)
- C19orf33: (lineage enriched, 22.3 nTPM)
- IRF7: (lineage enriched, 597.5 nTPM)
- TREM2: (lineage enhanced, 2.0 nTPM)
- MACROH2A2: (group enriched, 12.6 nTPM)
- RASGEF1B: (group enriched, 27.9 nTPM)
- PLEKHG4B: (lineage enriched, 1.9 nTPM)
- ADA: (group enriched, 211.2 nTPM)
- MMRN1 (multimerin 1): (group enriched, 2.2 nTPM)
- SPNS3: (group enriched, 127.9 nTPM)
- CD86: (group enriched, 79.0 nTPM)
- LTBR: (group enriched, 49.9 nTPM)
- SCARA5: (lineage enriched, 21.1 nTPM)
- NRROS: (group enriched, 1.3 nTPM)
- HBD: (group enriched, 1.6 nTPM)
- LGALS3: (group enriched, 398.3 nTPM)
- FZD3: (group enriched, 9.3 nTPM)
- P3H2: (lineage enriched, 28.9 nTPM)
- PID1: (group enriched, 83.7 nTPM)
- CD300LF: (group enriched, 63.8 nTPM)
- SLC12A3 (solute carrier family 12 member 3): (lineage enriched, 14.9 nTPM)
- RNASE1: (group enriched, 20.3 nTPM)
- AMPD2: (group enriched, 18.9 nTPM)
- TUBB6: (group enriched, 157.2 nTPM)
- NTM (neurotrimin): (lineage enriched, 17.5 nTPM)
- CEBPA: (group enriched, 5.1 nTPM)
- SERPINF2: (lineage enriched, 44.8 nTPM)
- NAGK: (group enriched, 392.0 nTPM)
- FOSL1: (lineage enriched, 3.4 nTPM)
- CYB561A3: (group enriched, 843.5 nTPM)
- RAB31: (group enriched, 44.9 nTPM)
- CXCL16: (group enriched, 38.2 nTPM)
- MCOLN2: (group enriched, 29.6 nTPM)
- RARRES2: (lineage enriched, 5.4 nTPM)
- CPM (carboxypeptidase M): (group enriched, 16.7 nTPM)
- TPM1 (tropomyosin 1): (group enriched, 14.1 nTPM)
- MYOF: (group enriched, 8.1 nTPM)
- PTGS1: (group enriched, 20.0 nTPM)
- CLN8: (lineage enriched, 76.7 nTPM)
- HBA1: (group enriched, 101.4 nTPM)
- SPATS2: (group enriched, 7.8 nTPM)
- HLA-DOA: (group enriched, 17.8 nTPM)
- RILP: (group enriched, 2.4 nTPM)
- XCR1: (lineage enriched, 2.3 nTPM)
- FLVCR2 (FLVCR choline and putative heme transporter 2): (group enriched, 7.6 nTPM)
- CMKLR1: (group enriched, 18.2 nTPM)
- WDFY4: (group enriched, 32.1 nTPM)
- ZNF366: (lineage enriched, 10.3 nTPM)
- CDKN1A: (group enriched, 21.5 nTPM)
- SERINC2: (lineage enriched, 10.4 nTPM)
- EGFL7: (group enriched, 5.9 nTPM)
- IMPDH1: (group enriched, 60.0 nTPM)
- RPGRIP1 (RPGR interacting protein 1): (group enriched, 3.2 nTPM)
- PTK7 (protein tyrosine kinase 7 (inactive)): (lineage enriched, 13.5 nTPM)
- MPZL2: (group enriched, 17.0 nTPM)
- PTGR1: (lineage enriched, 6.0 nTPM)
- ASS1: (lineage enriched, 1.5 nTPM)
- GALNS: (group enriched, 11.3 nTPM)
- ZNF521: (group enriched, 8.8 nTPM)
- OLFML3: (lineage enriched, 2.1 nTPM)
- HTR7: (lineage enriched, 1.4 nTPM)
- RBMS3: (lineage enriched, 4.1 nTPM)
- LLGL2 (LLGL scribble cell polarity complex component 2): (group enriched, 1.1 nTPM)
- PHACTR1: (group enriched, 18.7 nTPM)
- CRIP3: (lineage enriched, 44.7 nTPM)
- ST3GAL6: (group enriched, 19.8 nTPM)
- HLA-DPB1: (group enriched, 286.9 nTPM)
